GO term: negative regulation of mRNA splicing, via spliceosome
Species: Aspergillus nidulans FGSC A4
Database: Gene Ontology annotations
Description: Any process that stops, prevents or reduces the rate or extent of mRNA splicing via a spliceosomal mechanism.
Identifier: GO:0048025
Synonyms: down regulation of nuclear mRNA splicing, via spliceosome; down-regulation of nuclear mRNA splicing, via spliceosome; downregulation of nuclear mRNA splicing, via spliceosome; negative regulation of nuclear mRNA splicing, via spliceosome
Parent terms: is a negative regulation of RNA splicing; is a regulation of mRNA splicing, via spliceosome; is a negative regulation of mRNA processing
Regulates: negatively regulates mRNA splicing, via spliceosome
Child terms with annotated genes: negative regulation of mRNA cis splicing, via spliceosome (1)
Aspect: biological process
Evidence codes: IEA electronic annotation

Genes annotated directly (1):
- ANIA_06082 (60S ribosomal protein eL30): involved in, IEA

Further genes annotated to more specific terms (1):
- ANIA_04721 (putative RNA helicase-like splicing factor (HRH1))
